Organism: Escherichia coli K-12
Source: Gene Ontology annotations
Aspect: biological process
Evidence codes: IBA biological aspect of ancestor; IEA electronic annotation; IEP expression pattern; IMP mutant phenotype

Genes annotated directly (6):
- glxK (glycerate 2-kinase 2): acts upstream of or within, IEP PMID:4887503 | involved in, IEA
- glcE: acts upstream of or within, IMP PMID:8606183
- glcD: acts upstream of or within, IMP PMID:8606183 | involved in, IBA
- glxR (tartronate semialdehyde reductase 2): involved in, IEA
- glcF: acts upstream of or within, IMP PMID:8606183 | involved in, IBA
- gcl (glyoxylate carboligase): acts upstream of or within, IMP PMID:4892366 | involved in, IEA

GO term: glycolate catabolic process
The chemical reactions and pathways resulting in the breakdown of glycolate, the anion of hydroxyethanoic acid (glycolic acid).
Identifier: GO:0046296
Synonyms: glycolate breakdown; glycolate catabolism; glycolate degradation
Parent terms: is a glycolate metabolic process; is a primary alcohol catabolic process; is a monocarboxylic acid catabolic process
